Citrate cycle (TCA cycle)
Homo sapiens, miEAA, KEGG mature

microRNAs (315):
hsa-let-7a-3p, hsa-let-7a-5p, hsa-let-7b-5p, hsa-let-7f-2-3p, hsa-miR-1-3p, hsa-miR-103a-2-5p, hsa-miR-103a-3p, hsa-miR-106a-5p, hsa-miR-106b-5p, hsa-miR-107, hsa-miR-10a-3p, hsa-miR-10b-5p, hsa-miR-1184, hsa-miR-1185-1-3p, hsa-miR-1185-2-3p, hsa-miR-122-5p, hsa-miR-1226-3p, hsa-miR-1229-3p, hsa-miR-1237-5p, hsa-miR-124-3p, hsa-miR-1250-3p, hsa-miR-1251-3p, hsa-miR-125a-5p, hsa-miR-125b-5p, hsa-miR-1260b,
hsa-miR-1277-5p, hsa-miR-129-5p, hsa-miR-1293, hsa-miR-1295b-3p, hsa-miR-1297, hsa-miR-1301-3p, hsa-miR-1303, hsa-miR-130a-5p, hsa-miR-130b-5p, hsa-miR-1321, hsa-miR-1322, hsa-miR-147b-3p, hsa-miR-149-3p, hsa-miR-149-5p, hsa-miR-150-5p, hsa-miR-151a-5p, hsa-miR-151b, hsa-miR-155-5p, hsa-miR-15b-5p, hsa-miR-16-5p, hsa-miR-17-5p, hsa-miR-183-5p, hsa-miR-186-3p, hsa-miR-186-5p, hsa-miR-18a-3p,
hsa-miR-190a-3p, hsa-miR-191-5p, hsa-miR-1914-3p, hsa-miR-1914-5p, hsa-miR-1915-3p, hsa-miR-193a-3p, hsa-miR-193b-3p, hsa-miR-197-3p, hsa-miR-1976, hsa-miR-200a-5p, hsa-miR-200b-5p, hsa-miR-204-3p, hsa-miR-205-5p, hsa-miR-208a-5p, hsa-miR-208b-5p, hsa-miR-20a-5p, hsa-miR-20b-5p, hsa-miR-21-5p, hsa-miR-210-3p, hsa-miR-214-3p, hsa-miR-22-3p, hsa-miR-222-3p, hsa-miR-2278, hsa-miR-2355-5p, hsa-miR-23a-3p,
hsa-miR-23b-3p, hsa-miR-23c, hsa-miR-24-3p, hsa-miR-2467-3p, hsa-miR-26a-1-3p, hsa-miR-26a-5p, hsa-miR-26b-5p, hsa-miR-27b-3p, hsa-miR-28-5p, hsa-miR-302a-3p, hsa-miR-302b-3p, hsa-miR-302c-3p, hsa-miR-302d-3p, hsa-miR-302e, hsa-miR-3074-5p, hsa-miR-30a-5p, hsa-miR-30c-5p, hsa-miR-31-3p, hsa-miR-3125, hsa-miR-3127-3p, hsa-miR-3138, hsa-miR-3141, hsa-miR-3148, hsa-miR-3150b-3p, hsa-miR-3153,
hsa-miR-3154, hsa-miR-3159, hsa-miR-3163, hsa-miR-320a-3p, hsa-miR-320b, hsa-miR-320e, hsa-miR-324-3p, hsa-miR-324-5p, hsa-miR-326, hsa-miR-330-3p, hsa-miR-335-5p, hsa-miR-337-5p, hsa-miR-339-5p, hsa-miR-33b-5p, hsa-miR-342-3p, hsa-miR-34a-5p, hsa-miR-361-5p, hsa-miR-3619-5p, hsa-miR-3650, hsa-miR-365a-3p, hsa-miR-365b-3p, hsa-miR-3674, hsa-miR-3679-3p, hsa-miR-369-3p, hsa-miR-372-3p,
hsa-miR-373-3p, hsa-miR-374a-5p, hsa-miR-374b-5p, hsa-miR-384, hsa-miR-3916, hsa-miR-423-3p, hsa-miR-425-3p, hsa-miR-4279, hsa-miR-4289, hsa-miR-4290, hsa-miR-4297, hsa-miR-4323, hsa-miR-4326, hsa-miR-4426, hsa-miR-4433a-3p, hsa-miR-4433b-3p, hsa-miR-4434, hsa-miR-4443, hsa-miR-4465, hsa-miR-4468, hsa-miR-4477b, hsa-miR-4482-3p, hsa-miR-4483, hsa-miR-4488, hsa-miR-4496,
hsa-miR-4503, hsa-miR-4510, hsa-miR-4514, hsa-miR-4516, hsa-miR-4517, hsa-miR-4524b-3p, hsa-miR-455-3p, hsa-miR-4646-5p, hsa-miR-4647, hsa-miR-4651, hsa-miR-4659a-3p, hsa-miR-4659b-3p, hsa-miR-4662b, hsa-miR-4668-5p, hsa-miR-4690-3p, hsa-miR-4692, hsa-miR-4697-5p, hsa-miR-4709-5p, hsa-miR-4712-3p, hsa-miR-4712-5p, hsa-miR-4722-3p, hsa-miR-4722-5p, hsa-miR-4726-3p, hsa-miR-4728-5p, hsa-miR-4731-5p,
hsa-miR-4732-5p, hsa-miR-4735-5p, hsa-miR-4738-3p, hsa-miR-4739, hsa-miR-4752, hsa-miR-4756-5p, hsa-miR-4761-5p, hsa-miR-4779, hsa-miR-4784, hsa-miR-4789-3p, hsa-miR-4800-5p, hsa-miR-484, hsa-miR-498-5p, hsa-miR-5001-3p, hsa-miR-5011-5p, hsa-miR-503-5p, hsa-miR-5089-5p, hsa-miR-512-3p, hsa-miR-5190, hsa-miR-5192, hsa-miR-5194, hsa-miR-519d-3p, hsa-miR-520a-3p, hsa-miR-520b-3p, hsa-miR-520c-3p,
hsa-miR-520d-3p, hsa-miR-520e-3p, hsa-miR-520g-3p, hsa-miR-520h, hsa-miR-526b-3p, hsa-miR-532-5p, hsa-miR-548a-3p, hsa-miR-548aa, hsa-miR-548ap-3p, hsa-miR-548ar-3p, hsa-miR-548az-3p, hsa-miR-548e-3p, hsa-miR-548f-3p, hsa-miR-548t-3p, hsa-miR-552-5p, hsa-miR-556-5p, hsa-miR-5571-3p, hsa-miR-5571-5p, hsa-miR-5581-5p, hsa-miR-5582-3p, hsa-miR-5583-3p, hsa-miR-5589-5p, hsa-miR-5680, hsa-miR-5685, hsa-miR-5692b,
hsa-miR-5692c, hsa-miR-5697, hsa-miR-5703, hsa-miR-608, hsa-miR-6083, hsa-miR-610, hsa-miR-6127, hsa-miR-6129, hsa-miR-6130, hsa-miR-6133, hsa-miR-615-3p, hsa-miR-6165, hsa-miR-619-5p, hsa-miR-627-3p, hsa-miR-6499-3p, hsa-miR-6506-5p, hsa-miR-651-3p, hsa-miR-6515-5p, hsa-miR-6516-5p, hsa-miR-660-3p, hsa-miR-6727-3p, hsa-miR-6731-5p, hsa-miR-6733-5p, hsa-miR-6734-3p, hsa-miR-6738-5p,
hsa-miR-6739-5p, hsa-miR-6747-3p, hsa-miR-6752-3p, hsa-miR-6756-3p, hsa-miR-6760-5p, hsa-miR-6764-5p, hsa-miR-6770-5p, hsa-miR-6778-3p, hsa-miR-6782-5p, hsa-miR-6785-5p, hsa-miR-6791-3p, hsa-miR-6792-5p, hsa-miR-6793-3p, hsa-miR-6807-5p, hsa-miR-6808-5p, hsa-miR-6829-3p, hsa-miR-6832-3p, hsa-miR-6832-5p, hsa-miR-6833-5p, hsa-miR-6836-3p, hsa-miR-6840-3p, hsa-miR-6844, hsa-miR-6846-5p, hsa-miR-6847-5p, hsa-miR-6848-5p,
hsa-miR-6858-3p, hsa-miR-6859-5p, hsa-miR-6873-5p, hsa-miR-6875-3p, hsa-miR-6883-5p, hsa-miR-6884-3p, hsa-miR-6887-3p, hsa-miR-6893-5p, hsa-miR-6894-5p, hsa-miR-7-5p, hsa-miR-7151-5p, hsa-miR-7152-5p, hsa-miR-7154-3p, hsa-miR-7159-3p, hsa-miR-7515, hsa-miR-760, hsa-miR-761, hsa-miR-765, hsa-miR-766-5p, hsa-miR-769-3p, hsa-miR-770-5p, hsa-miR-7975, hsa-miR-8055, hsa-miR-8064, hsa-miR-8084,
hsa-miR-8085, hsa-miR-8485, hsa-miR-877-3p, hsa-miR-891a-3p, hsa-miR-9-3p, hsa-miR-922, hsa-miR-92a-3p, hsa-miR-92b-3p, hsa-miR-92b-5p, hsa-miR-93-3p, hsa-miR-93-5p, hsa-miR-940, hsa-miR-96-3p, hsa-miR-98-5p, hsa-miR-99a-5p
